ABCC3 (Homo sapiens): relations recorded in curated interaction databases

ABCC3 interacts with ATP9A (BioGRID) [PMID 26344197]; CANX (BioGRID) [PMID 26344197]; CRELD1 (BioGRID) [PMID 33961781]; EEF2 (BioGRID) [PMID 26344197]; EGFR (IntAct/BioGRID) [PMID 35384245]; ESR2 (BioGRID) [PMID 29509190]; HNF4A (BIND) [PMID 14988562]; HNRNPH1 (BioGRID) [PMID 26760575]; HRAS (BioGRID) [PMID 30639242]; IDH3A (BioGRID) [PMID 26344197]; MLH1 (IntAct/BioGRID) [PMID 20706999]; MTDH (BioGRID) [PMID 22199357]; NR3C1 (BioGRID) [PMID 31182584]; NTRK1 (IntAct/BioGRID) [PMID 35384245]; TGOLN2 (BioGRID) [PMID 35696571]; TOP3B (BioGRID) [PMID 35748872]; VCP (BioGRID) [PMID 26344197]; VDAC1 (BioGRID) [PMID 26344197]; VDAC2 (BioGRID) [PMID 26344197]; VDAC3 (BioGRID) [PMID 26344197].